# positive regulation of spindle assembly

Organism: Macaca mulatta
Source: Gene Ontology annotations
Aspect: biological process
Evidence codes: IEA electronic annotation

Any process that activates or increases the frequency, rate or extent of spindle assembly.

Genes annotated directly: involved in, IEA (5):
NUMA1, GPSM2, DYNC1H1, SPAG5, MAPK15

Identifier: GO:1905832
Synonyms: positive regulation of bipolar spindle biosynthesis; positive regulation of bipolar spindle formation; positive regulation of spindle biosynthesis; positive regulation of spindle formation; up regulation of bipolar spindle biosynthesis; up regulation of bipolar spindle formation
Parent terms: is a positive regulation of cytoskeleton organization; is a positive regulation of cell cycle process; is a regulation of spindle assembly; is a positive regulation of organelle assembly
Regulates: positively regulates spindle assembly
